Cortisol
Homo sapiens, Harmonizome dataset HMDB Metabolites of Enzymes

A C21-steroid that is pregn-4-ene substituted by oxo groups at positions 3 and 20 and hydroxy groups at positions 11, 17 and 21. Cortisol is a corticosteroid hormone or glucocorticoid produced by zona fasciculata of the adrenal cortex, which is a part of the adrenal gland. It is usually referred to as the stress hormone as it is involved in response to stress and anxiety, controlled by corticotropin-releasing hormone (CRH). It increases blood pressure and blood sugar, and reduces immune responses (Chemical Entities of Biological Interest Ontology, CHEBI_17650)

Link: http://www.hmdb.ca/metabolites/HMDB00063
Set type: metabolite
Association: protein-metabolite associations by manual literature curation
Measurement: association by literature curation

Genes (6):
- CYP11B1 (cytochrome P450 family 11 subfamily B member 1)
- CYP21A2 (cytochrome P450 family 21 subfamily A member 2)
- HSD11B1 (hydroxysteroid 11-beta dehydrogenase 1)
- HSD11B2 (hydroxysteroid 11-beta dehydrogenase 2)
- HSD3B2 (hydroxy-delta-5-steroid dehydrogenase, 3 beta- and steroid delta-isomerase 2)
- NR3C2 (nuclear receptor subfamily 3 group C member 2)
